Organism: Rattus norvegicus
Source: miEAA, miRBase Seed family mature

microRNAs (1):
- rno-miR-155-5p

microRNA set: UAAUGCU
